Organism: Bos taurus
Source: Gene Ontology annotations
Aspect: biological process
Evidence codes: IEA electronic annotation

Genes annotated directly (1):
- WNK1 (WNK lysine deficient protein kinase 1): involved in, IEA

Further genes annotated to more specific terms (2):
- PPP1CA (protein phosphatase 1 catalytic subunit alpha)
- SETX (senataxin)

GO term: positive regulation of termination of RNA polymerase II transcription
Any process that activates or increases the frequency, rate or extent of termination of RNA polymerase II transcription.
Identifier: GO:1904595
Synonyms: positive regulation of RNA 3'-end formation by RNA polymerase II; positive regulation of RNA polymerase II transcription termination; positive regulation of transcription termination from Pol II promoter; positive regulation of transcription termination from RNA polymerase II promoter; up regulation of RNA 3'-end formation by RNA polymerase II; up regulation of RNA polymerase II transcription termination
Parent terms: is a positive regulation of termination of DNA-templated transcription; is a regulation of termination of RNA polymerase II transcription
Regulates: positively regulates termination of RNA polymerase II transcription
Child terms with annotated genes: positive regulation of termination of RNA polymerase II transcription, poly(A)-coupled (2)
